abnormal hepatic duct morphology
Mus musculus, Mouse Genome Informatics, Mammalian Phenotype annotations of single-gene genotypes

any structural anomaly of the two canals (left and right) that collect and drain bile from the left and right half of the liver from the biliary ductules and join external to the liver to form the common hepatic duct

Identifier: MP:0009501
Parent terms: is a abnormal bile duct morphology

Genes whose perturbation gives this phenotype (1):
- Pkhd1 (polycystic kidney and hepatic disease 1): Pkhd1<tm1Sswi>/Pkhd1<tm1Sswi> PMID:18286309
